Organism: Homo sapiens
Source: DSigDB
Evidence: kinase inhibitor profiling, MRC panel

Targets (3):
- DYRK2 (dual specificity tyrosine phosphorylation regulated kinase 2): 15.0% of control activity at 10.00uM
- DYRK1A (dual specificity tyrosine phosphorylation regulated kinase 1A): 9.0% of control activity at 1.00uM; 2.0% of control activity at 10.00uM
- DYRK3 (dual specificity tyrosine phosphorylation regulated kinase 3): 6.0% of control activity at 10.00uM

Compound: Harmine
